Organism: Homo sapiens
Source: miEAA, miRWalk GO mature

microRNAs (40):
hsa-miR-365a-3p, hsa-miR-21-5p, hsa-miR-130b-3p, hsa-miR-182-5p, hsa-miR-877-3p, hsa-miR-324-3p, hsa-miR-195-5p, hsa-miR-34a-5p, hsa-let-7e-5p, hsa-miR-16-5p, hsa-miR-374b-5p, hsa-miR-375-3p, hsa-miR-423-5p, hsa-miR-19b-3p, hsa-miR-1262, hsa-miR-744-5p, hsa-miR-222-3p, hsa-let-7a-5p, hsa-miR-1227-3p, hsa-miR-124-3p, hsa-miR-18a-5p, hsa-miR-615-3p, hsa-miR-192-5p, hsa-miR-378a-3p, hsa-let-7b-5p,
hsa-miR-320a-3p, hsa-miR-93-5p, hsa-miR-155-5p, hsa-miR-221-3p, hsa-miR-149-5p, hsa-miR-26b-5p, hsa-miR-335-5p, hsa-let-7g-5p, hsa-miR-484, hsa-miR-1229-3p, hsa-miR-15a-5p, hsa-miR-423-3p, hsa-miR-211-5p, hsa-miR-125a-5p, hsa-miR-98-5p

microRNA set: GO0006970 response to osmotic stress
